Gene list: MP_ABNORMAL_CLONAL_DELETION
Species: Mus musculus
Database: MSigDB 2026.2.Mm, Mammalian Phenotype Ontology
Description: a defect in the process of removal of immature lymphocytes that interact with self antigens during maturation
Exact source: MP:0005001

Members (7):
Cd40lg, Cyrib, Fas, Fyn, Il2rb, Il6st, Zap70
